Gene set: TG(20:3n6/18:2(9Z,12Z)/o-18:0)
Species: Homo sapiens
Database: Harmonizome dataset HMDB Metabolites of Enzymes
Link: http://www.hmdb.ca/metabolites/HMDB53844
Set type: metabolite
Association: protein-metabolite associations by manual literature curation
Measurement: association by literature curation

Genes (34):
- APOA1 (apolipoprotein A1)
- APOA4 (apolipoprotein A4)
- APOA5 (apolipoprotein A5)
- APOB (apolipoprotein B)
- APOC3 (apolipoprotein C3)
- APOE (apolipoprotein E)
- CD36 (CD36 molecule (CD36 blood group))
- CEL (carboxyl ester lipase)
- CES1 (carboxylesterase 1)
- CETP (cholesteryl ester transfer protein)
- CPT1A (carnitine palmitoyltransferase 1A)
- CPT1B (carnitine palmitoyltransferase 1B)
- CPT2 (carnitine palmitoyltransferase 2)
- DGAT1 (diacylglycerol O-acyltransferase 1)
- DGAT2 (diacylglycerol O-acyltransferase 2)
- LIPA (lipase A, lysosomal acid type)
- LIPC (lipase C, hepatic type)
- LIPE (lipase E, hormone sensitive type)
- LIPF (lipase F, gastric type)
- LIPG (lipase G, endothelial type)
- LPL (lipoprotein lipase)
- MGLL (monoglyceride lipase)
- MOGAT1 (monoacylglycerol O-acyltransferase 1)
- MOGAT2 (monoacylglycerol O-acyltransferase 2)
- MOGAT3 (monoacylglycerol O-acyltransferase 3)
- MTTP (microsomal triglyceride transfer protein)
- P4HB (prolyl 4-hydroxylase subunit beta)
- PLB1 (phospholipase B1)
- PNLIP (pancreatic lipase)
- PNLIPRP1 (pancreatic lipase related protein 1)
- PNLIPRP2 (pancreatic lipase related protein 2 (gene/pseudogene))
- PNPLA3 (patatin like domain 3, 1-acylglycerol-3-phosphate O-acyltransferase)
- PNPLA4 (patatin like domain 4, phospholipase and triacylglycerol lipase)
- SLC27A1 (solute carrier family 27 member 1)
